Organism: Candida albicans SC5314
Source: Gene Ontology annotations
Aspect: biological process
Evidence codes: IEA electronic annotation

Genes annotated directly (1):
- SNF1 (AMP-activated serine/threonine-protein kinase catalytic subunit): acts upstream of or within, IEA

GO term: CAMKK-AMPK signaling cascade
The series of molecular signals in which calmodulin-dependent protein kinase activity enabled by a CAMKK directly activates an AMPK. The cascade begins with calmodulin binding calcium which in turn binds CAMKK enabling its calmodulin-dependent protein kinase activity. The cascade ends with AMP-activated protein kinase activity.
Identifier: GO:0061762
Parent terms: is a calcium-mediated signaling
